# Miyoshi myopathy

Organism: Homo sapiens
Source: Enrichr library DisGeNET
Set type: genes associated with a disease
Resource: https://www.disgenet.org

Genes (10):
- ADD2 (adducin 2)
- ANO5 (anoctamin 5)
- CAPN3 (calpain 3)
- DNM2 (dynamin 2)
- DYSF (dysferlin)
- MAP3K8 (mitogen-activated protein kinase kinase kinase 8)
- MMD (monocyte to macrophage differentiation associated)
- PARVB (parvin beta)
- PROM1 (prominin 1)
- SULT1E1 (sulfotransferase family 1E member 1)
